Organism: Homo sapiens
Source: Enrichr library Jensen TISSUES (part 2 of 4)
Set type: genes or proteins expressed in a tissue or cell type
Resource: http://tissues.jensenlab.org/

Genes, continued:
EDRF1, EEA1, EED, EEF1A1, EEF1A2, EEF1AKMT1, EEF1AKMT3, EEF1B2, EEF1D, EEF1E1, EEF2, EEIG2, EFCAB10, EFCAB12, EFCAB13, EFCAB14, EFCAB3, EFCAB5, EFCAB6, EFCAB7, EFCAB8, EFCC1, EFEMP1, EFHC1, EFL1,
EFNA1, EFNA2, EFNA4, EFNA5, EFNB1, EFNB2, EFR3A, EFR3B, EFS, EFTUD2, EGF, EGFR, EGLN1, EGR1, EGR3, EGR4, EHBP1, EHBP1L1, EHF, EHHADH, EID2, EIF1AD, EIF1AX, EIF1AY, EIF2A,
EIF2AK1, EIF2AK2, EIF2AK3, EIF2AK4, EIF2B1, EIF2B2, EIF2B3, EIF2S1, EIF2S2, EIF2S3, EIF3A, EIF3B, EIF3C, EIF3CL, EIF3D, EIF3E, EIF3F, EIF3G, EIF3H, EIF3I, EIF3J, EIF3K, EIF3L, EIF3M, EIF4A2,
EIF4A3, EIF4E, EIF4E2, EIF4E3, EIF4EBP1, EIF4EBP2, EIF4EBP3, EIF4ENIF1, EIF4G1, EIF4G2, EIF4G3, EIF4H, EIF5, EIF5A, EIF5A2, EIF5B, EIF6, EIPR1, ELAC1, ELAC2, ELAPOR1, ELAPOR2, ELAVL1, ELAVL2, ELAVL3,
ELAVL4, ELF1, ELK1, ELK3, ELL2, ELL3, ELMO1, ELMO2, ELMO3, ELMOD1, ELN, ELOA, ELOA2, ELOA3BP, ELOA3P, ELOF1, ELOVL1, ELOVL2, ELOVL3, ELOVL5, ELP1, ELP2, ELP3, ELP4, ELP5,
ELP6, ELSPBP1, EMC1, EMC10, EMC2, EMC3, EMC4, EMC7, EMCN, EMD, EME1, EME2, EMILIN2, EMILIN3, EML1, EML2, EML4, EML5, EML6, EMP1, EMP2, EMSY, EMX1, EMX2, EN1,
EN2, ENAH, ENC1, ENDOD1, ENDOG, ENHO, ENKD1, ENO1, ENO2, ENO3, ENO4, ENOPH1, ENOSF1, ENOX1, ENPEP, ENPP1, ENPP4, ENPP5, ENPP6, ENTHD1, ENTPD1, ENTPD2, ENTPD4, ENTPD5, ENTPD6,
ENTPD8, ENTREP1, ENTREP2, ENTREP3, ENY2, EOGT, EOLA1, EOMES, EP300, EP400, EPAS1, EPB41L1, EPB41L2, EPB41L4A, EPB41L4B, EPB41L5, EPB42, EPC2, EPCAM, EPCIP, EPDR1, EPG5, EPHA1, EPHA10, EPHA2,
EPHA3, EPHA4, EPHA6, EPHA8, EPHB2, EPHB3, EPHB4, EPHX2, EPHX3, EPHX4, EPM2A, EPN1, EPN2, EPN3, EPO, EPRS1, EPS15, EPS15L1, EPS8, EPS8L1, EPS8L2, EPSTI1, EPYC, ERAL1, ERAP1,
ERAP2, ERBB3, ERBB4, ERC1, ERC2, ERCC1, ERCC2, ERCC3, ERCC4, ERCC5, EREG, ERG, ERG28, ERGIC1, ERGIC2, ERGIC3, ERH, ERI1, ERI2, ERI3, ERICH2, ERICH6B, ERLEC1, ERLIN1, ERLIN2,
ERMAP, ERMARD, ERMN, ERMP1, ERN1, ERN2, ERO1A, ERO1B, ERP29, ERP44, ERRFI1, ERVFRD-1, ESAM, ESCO1, ESD, ESF1, ESM1, ESPL1, ESPN, ESR1, ESR2, ESRP1, ESRP2, ESS2, ESYT1,
ESYT3, ETAA1, ETF1, ETFA, ETFB, ETFBKMT, ETHE1, ETNK1, ETNK2, ETNPPL, ETV3, ETV4, ETV5, ETV7, EVA1A, EVA1B, EVA1C, EVC, EVC2, EVI2B, EVI5, EVI5L, EVL, EVPLL, EVX2,
EWSR1, EXD1, EXD2, EXO5, EXOC1, EXOC2, EXOC3, EXOC3-AS1, EXOC3L1, EXOC3L2, EXOC4, EXOC5, EXOC6, EXOC6B, EXOC7, EXOC8, EXOG, EXOSC1, EXOSC10, EXOSC2, EXOSC3, EXOSC4, EXOSC5, EXOSC7, EXOSC8,
EXOSC9, EXT1, EXTL2, EXTL3, EYA2, EYA4, EYS, EZH2, EZR, F11R, F13B, F2, F2R, F2RL1, F2Z352, F2Z353, F5, F5H2M6, F5H5A5, F5H898, F6X152, F7, F8, F8WER4, FA2H,
FAABTP, FAAH, FAAH2, FAAP100, FAAP24, FABP12, FABP5, FABP7, FADD, FADS1, FADS2, FAF1, FAH, FAHD1, FAHD2A, FAHD2B, FAIM, FAIM2, FAM107B, FAM110A, FAM110B, FAM110C, FAM111A, FAM114A2, FAM117A,
FAM117B, FAM120A, FAM120AOS, FAM120B, FAM120C, FAM131A, FAM131B, FAM135A, FAM135B, FAM13A, FAM13B, FAM13C, FAM149B1, FAM151A, FAM151B, FAM153A, FAM153B, FAM153CP, FAM156A, FAM161B, FAM163A, FAM167A, FAM167A-AS1, FAM167B, FAM168A,
FAM168B, FAM169A, FAM169BP, FAM170A, FAM170B, FAM171A1, FAM171B, FAM174A, FAM174B, FAM174C, FAM177A1, FAM180A, FAM180B, FAM181B, FAM182B, FAM184A, FAM184B, FAM185A, FAM186A, FAM186B, FAM193A, FAM193B, FAM194C, FAM199X, FAM204A,
FAM209A, FAM20A, FAM20B, FAM20C, FAM216B, FAM217B, FAM219A, FAM21D, FAM221A, FAM221B, FAM222A, FAM222B, FAM227A, FAM228B, FAM229B, FAM234B, FAM241B, FAM24A, FAM24B, FAM25G, FAM27B, FAM27C, FAM27D1, FAM32A, FAM3A,
FAM3B, FAM3C, FAM43B, FAM47A, FAM47B, FAM47E, FAM50A, FAM53A, FAM53B, FAM53C, FAM76A, FAM76B, FAM78A, FAM78B, FAM81A, FAM89A, FAM91A1, FAM9A, FAM9B, FAM9C, FAN1, FANCC, FANCE, FANCG, FANCI,
FANCL, FANK1, FAP, FAR1, FARP2, FARS2, FARSA, FARSB, FASN, FASTK, FASTKD1, FASTKD5, FAT1, FAT3, FAT4, FAU, FAXC, FAXDC2, FBH1, FBLN1, FBLN7, FBN2, FBP1, FBP2, FBRSL1,
FBXL13, FBXL14, FBXL16, FBXL17, FBXL22, FBXL4, FBXL8, FBXL9P, FBXO24, FBXO31, FBXO33, FBXO38, FBXO43, FBXO45, FBXO46, FBXO5, FBXO6, FBXO7, FBXO8, FBXW10, FBXW10B, FBXW2, FBXW7, FBXW8, FBXW9,
FCAR, FCER1A, FCER1G, FCF1, FCGR2A, FCGR3A, FCGRT, FCHO2, FCHSD1, FCHSD2, FCN3, FCRL2, FCRL3, FCRL4, FCRL5, FCRLB, FCSK, FDFT1, FDPS, FDX1, FECH, FEM1B, FEM1C, FEN1, FER,
FERMT1, FERMT2, FERRY3, FES, FETUB, FEZ1, FEZ2, FFAR2, FFAR3, FFAR4, FGD3, FGD4, FGD5, FGD6, FGF1, FGF10, FGF13, FGF19, FGF2, FGF4, FGF5, FGFBP2, FGFR1, FGFR1OP2, FGFR2,
FGFR4, FGFRL1, FGL1, FGL2, FGR, FH, FHAD1, FHDC1, FHIP1A, FHIP1B, FHIP2A, FHIP2B, FHIT, FHL1, FHL2, FHL3, FHL5, FHOD3, FIBCD1, FIBIN, FIBP, FIG4, FIGN, FIGNL1, FIP1L1,
FIRRM, FIS1, FITM1, FKBP14, FKBP15, FKBP1A, FKBP1B, FKBP1C, FKBP2, FKBP3, FKBP4, FKBP5, FKBP6, FKBP8, FKBP9, FKRP, FKSG49, FLAD1, FLCN, FLG2, FLII, FLNA, FLNB, FLNC, FLOT2,
FLRT1, FLRT3, FLT1, FLT3, FLT3LG, FLVCR2, FLYWCH1, FMC1, FMN2, FMNL1, FMNL2, FMNL3, FMO1, FMO2, FMO3, FMO4, FMR1, FMR1NB, FN1, FN3K, FN3KRP, FNBP1, FNBP4, FNDC1, FNDC11,
FNDC3A, FNDC3B, FNDC4, FNDC7, FNDC9, FNIP1, FNIP2, FNTA, FOLH1, FOS, FOSB, FOSL2, FOXA3, FOXD3, FOXD4, FOXD4L1, FOXD4L3, FOXD4L4, FOXD4L5, FOXD4L6, FOXF1, FOXJ2, FOXK2, FOXM1, FOXN1,
FOXN2, FOXO1, FOXO3, FOXP1, FOXP2, FOXP3, FOXP4, FOXQ1, FOXRED2, FOXS1, FPR2, FRA10AC1, FRAS1, FRAT1, FRAT2, FREM2, FREM3, FRG2, FRG2B, FRG2C, FRK, FRMD1, FRMD4A, FRMD5, FRMD7,
FRMD8, FRMPD4, FRRS1, FRY, FRYL, FRZB, FSAF1, FSCB, FSCN1, FSD1L, FSD2, FSIP1, FSIP2, FST, FSTL3, FSTL4, FSTL5, FTCD, FTH1, FTL, FTMT, FTO, FTSJ1, FTSJ3, FUBP1,
FUBP3, FUCA1, FUCA2, FUNDC1, FUNDC2, FUOM, FURIN, FUS, FUT2, FUT3, FUT4, FUT5, FUT6, FUT8, FXN, FXR1, FXR2, FXYD3, FXYD5, FXYD6, FXYD7, FYB2, FYN, FZD1, FZD10,
FZD3, FZD4, FZD5, FZD6, FZD8, G3BP1, G3BP2, G6PC1, GAB2, GABARAPL2, GABARAPL3, GABBR2, GABPA, GABPB1, GABPB2, GABRA1, GABRA2, GABRA4, GABRA6, GABRB1, GABRB2, GABRD, GABRE, GABRG1, GABRG3,
GABRP, GABRQ, GABRR2, GAD1, GAD2, GADD45B, GADD45G, GADD45GIP1, GADL1, GAK, GAL, GAL3ST4, GALC, GALE, GALK1, GALK2, GALM, GALNS, GALNT1, GALNT11, GALNT14, GALNT15, GALNT17, GALNT18, GALNT2,
GALNT3, GALNT5, GALNT6, GALNT7, GALNT8, GALNTL5, GALP, GALR2, GALT, GANAB, GANC, GAP43, GAPDH, GAPT, GAPVD1, GAR1, GAREM1, GARIN1A, GARIN1B, GARIN2, GARIN3, GARIN4, GARIN5A, GARIN6, GARNL3,
GARRE1, GARS1, GART, GAS1, GAS2L2, GAS6, GAS7, GASK1B, GATA1, GATA2, GATA3, GATA4, GATA6, GATAD2A, GATAD2B, GATB, GATC, GATD1, GATM, GBA1, GBA2, GBE1, GBF1, GBGT1, GBP1,
GBP2, GBP3, GBP4, GBP5, GBP6, GBP7, GBX1, GC, GCAT, GCC1, GCC2, GCDH, GCG, GCH1, GCK, GCKR, GCLC, GCLM, GCN1, GCNA, GCNT1, GCNT2, GCNT4, GCNT7, GCOM1,
GCSAM, GCSAML, GCSH, GDA, GDAP1, GDAP2, GDF10, GDF5, GDF6, GDI1, GDI2, GDNF, GDPGP1, GEM, GEMIN2, GEMIN5, GEMIN6, GEMIN8, GET1, GET3, GET4, GFAP, GFER, GFI1, GFI1B,
GFM1, GFM2, GFOD1, GFOD2, GFPT2, GFRA2, GFRA3, GGA1, GGA3, GGCT, GGCX, GGH, GGNBP1, GGNBP2, GGPS1, GGT5, GGT6, GGT7, GHDC, GHITM, GID4, GID8, GIGYF1, GIGYF2, GIMAP2,
GIMAP4, GIMAP5, GIMAP6, GIMAP7, GIMAP8, GINM1, GINS1, GINS3, GINS4, GIP, GIPC1, GIPC3, GIT1, GIT2, GJA1, GJA10, GJA4, GJA5, GJA9, GJB1, GJB2, GJB5, GJB6, GJC3, GJD4,
GK5, GKAP1, GKN2, GLB1, GLB1L3, GLCCI1, GLCE, GLDC, GLDN, GLE1, GLG1, GLI1, GLI2, GLI3, GLIPR1, GLIPR1L2, GLIPR2, GLIS1, GLIS3, GLMN, GLO1, GLOD4, GLOD5, GLP2R, GLRA1,
GLRA2, GLRA4, GLRX, GLRX2, GLRX3, GLRX5, GLS, GLS2, GLT1D1, GLT6D1, GLT8D1, GLT8D2, GLTP, GLTPD2, GLUD1, GLUD2, GLUL, GLYATL3, GLYCTK, GLYR1, GM2A, GMCL1, GMDS, GMEB1, GMEB2,
GMFB, GMFG, GMNC, GMNN, GMPPB, GMPR, GMPR2, GMPS, GNA11, GNA13, GNA14, GNAI1, GNAI2, GNAI3, GNAL, GNAO1, GNAQ, GNAS, GNAT2, GNAZ, GNB1, GNB1L, GNB2, GNB3, GNB4,
GNB5, GNE, GNG12, GNG2, GNG5, GNG7, GNL2, GNL3, GNL3L, GNMT, GNPDA1, GNPDA2, GNPTAB, GNPTG, GNRH1, GNS, GOLGA1, GOLGA2, GOLGA3, GOLGA4, GOLGA5, GOLGA6L2, GOLGA7, GOLGA7B, GOLGA8N,
GOLGA8O, GOLGA8Q, GOLGA8R, GOLGB1, GOLIM4, GOLM1, GOLM2, GOLPH3L, GOLT1B, GON4L, GOPC, GORAB, GORASP1, GORASP2, GOSR1, GOSR2, GOT1L1, GOT2, GP1BA, GP9, GPALPP1, GPAM, GPAT3, GPAT4, GPATCH1,
GPATCH11, GPATCH2, GPATCH2L, GPATCH4, GPATCH8, GPBP1, GPBP1L1, GPC1, GPC2, GPC3, GPC4, GPC6, GPCPD1, GPD1, GPD2, GPER1, GPHN, GPI, GPKOW, GPLD1, GPM6A, GPN3, GPR101, GPR107, GPR108,
GPR132, GPR135, GPR137B, GPR137C, GPR139, GPR143, GPR148, GPR149, GPR15, GPR150, GPR153, GPR155, GPR156, GPR158, GPR160, GPR161, GPR17, GPR174, GPR176, GPR179, GPR180, GPR183, GPR19, GPR21, GPR22,
GPR27, GPR3, GPR31, GPR34, GPR39, GPR4, GPR45, GPR50, GPR61, GPR62, GPR63, GPR78, GPR82, GPR84, GPR88, GPRASP1, GPRASP2, GPRC5A, GPRC5B, GPRIN1, GPRIN2, GPRIN3, GPSM1, GPSM2, GPT,
GPT2, GPX1, GPX2, GPX3, GPX4, GPX7, GPX8, GRAMD1B, GRAMD2A, GRAMD2B, GRAMD4, GRAP2, GRB10, GRB14, GRB2, GRB7, GREB1, GREB1L, GREM2, GRHL1, GRHL2, GRHPR, GRIA1, GRIA2, GRIA3,
GRIK1, GRIK2, GRIK3, GRIN1, GRIN2C, GRIN2D, GRINA, GRIP1, GRIPAP1, GRK2, GRK3, GRK5, GRK6, GRM1, GRM4, GRM5, GRM7, GRN, GRP, GRPEL1, GRPEL2, GRSF1, GRTP1, GRXCR1, GSAP,
GSC2, GSDMA, GSDMB, GSDMD, GSDME, GSG1L, GSK3A, GSK3B, GSKIP, GSN, GSPT1, GSPT2, GSR, GSS, GSTA1, GSTA2, GSTA3, GSTA5, GSTCD, GSTK1, GSTM1, GSTM2, GSTM3, GSTM4, GSTM5,
GSTO1, GSTO2, GSTP1, GSTT1, GSTZ1, GSX1, GTF2A1, GTF2B, GTF2E1, GTF2E2, GTF2F1, GTF2F2, GTF2H1, GTF2H3, GTF2I, GTF2IRD1, GTF3A, GTF3C1, GTF3C6, GTPBP1, GTPBP10, GTPBP2, GTPBP3, GTPBP4, GTPBP8,
GTSF1L, GUCA1B, GUCA1C, GUCY1A2, GUCY1B1, GUCY2C, GUF1, GUK1, GULP1, GUSB, GYPC, GYS1, GZMH, GZMM, H0Y6Q5, H1-0, H1-1, H1-10, H1-2, H1-3, H1-4, H1-5, H1-8, H2AC1, H2AC12,
H2AC14, H2AC17, H2AC19, H2AC20, H2AC21, H2AC25, H2AC6, H2AC7, H2AC8, H2AP, H2AX, H2AZ1, H2BC1, H2BC11, H2BC12, H2BC13, H2BC14, H2BC15, H2BC17, H2BC18, H2BC21, H2BC26, H2BC3, H2BC5, H2BC7,
H2BC9, H2BW2, H3-3A, H3-4, H3-5, H3BQZ7, H3C10, H3C15, H4C13, H4C7, H6PD, H7BYR5, HABP2, HABP4, HACD2, HACD3, HACL1, HADH, HADHA, HADHB, HAGH, HAL, HAND1, HAND2, HAO2,
HAP1, HAPLN1, HAPLN3, HAPSTR1, HARBI1, HARS1, HARS2, HAS3, HASPIN, HAT1, HAUS1, HAUS2, HAUS3, HAUS4, HAUS5, HAUS6, HAUS7, HAUS8, HAVCR2, HBA1, HBP1, HBS1L, HCAR2, HCFC1, HCFC1R1,
HCFC2, HCK, HCLS1, HCN1, HCN3, HCRT, HCST, HDAC1, HDAC10, HDAC2, HDAC3, HDAC4, HDAC5, HDAC6, HDAC7, HDAC9, HDC, HDDC2, HDDC3, HDGF, HDGFL2, HDGFL3, HDHD2, HDHD3, HDHD5,
HDIP1, HDX, HEATR4, HEATR5B, HEATR9, HEBP2, HECA, HECTD2, HECTD3, HECTD4, HECW1, HECW2, HELLS, HELT, HELZ, HELZ2, HEMGN, HEMK1, HEMK2, HENMT1, HEPACAM, HEPACAM2, HEPH, HEPN1, HERC2,
HERC3, HERPUD1, HERPUD2, HES2, HES6, HESX1, HEXA, HEXD, HEXIM1, HEXIM2, HEY1, HEY2, HFE, HFM1, HGF, HGS, HGSNAT, HHAT, HHIP, HHIPL2, HHLA2, HIBADH, HIBCH, HID1, HIF1A,
HIF1AN, HIF3A, HIGD2A, HIGD2B, HIKESHI, HINT1, HINT2, HIP1, HIP1R, HIPK2, HIPK3, HIPK4, HIVEP1, HIVEP2, HIVEP3, HK1, HK2, HKDC1, HLCS, HLTF, HLX, HM13, HMBOX1, HMCES, HMCN2,
HMG20A, HMGA1, HMGA2, HMGB1, HMGB2, HMGCL, HMGCLL1, HMGCR, HMGCS1, HMGCS2, HMGN1, HMGN2, HMGN3, HMGN5, HMGXB4, HMMR, HMOX1, HMOX2, HMX2, HNF1B, HNF4A, HNF4G, HNMT, HNRNPA0, HNRNPA2B1,
HNRNPA3, HNRNPAB, HNRNPC, HNRNPD, HNRNPDL, HNRNPF, HNRNPH1, HNRNPK, HNRNPL, HNRNPLL, HNRNPM, HNRNPR, HNRNPU, HNRNPUL1, HNRNPUL2, HOATZ, HOGA1, HOMER1, HOMER2, HOMEZ, HOOK1, HOOK2, HOOK3, HOPX, HOXA4,
HOXA5, HOXA6, HOXA9, HOXB3, HOXB6, HOXB9, HOXC10, HOXC11, HOXC5, HOXC8, HP1BP3, HPCA, HPCAL1, HPD, HPDL, HPF1, HPGD, HPGDS, HPN, HPRT1, HPS1, HPS3, HPS4, HPS5, HPS6,
HPX, HRAS, HRG, HRH1, HRH4, HRK, HRNR, HROB, HS1BP3, HS2ST1, HS3ST1, HS3ST2, HS6ST2, HS6ST3, HSBP1, HSBP1L1, HSCB, HSD11B2, HSD17B10, HSD17B12, HSD17B13, HSD17B14, HSD17B2, HSD17B3, HSD17B4,
HSD17B6, HSD17B7, HSD3B1, HSD3B2, HSD3B7, HSDL2, HSF1, HSF2, HSF5, HSFX2, HSH2D, HSP90AB1, HSP90B1, HSPA12B, HSPA13, HSPA14, HSPA2, HSPA4, HSPA5, HSPA6, HSPA9, HSPB1, HSPB2, HSPB6, HSPB7,
HSPB8, HSPBAP1, HSPBP1, HSPD1, HSPE1, HSPG2, HSPH1, HTATIP2, HTATSF1, HTR1A, HTR1D, HTR1E, HTR2A, HTR2B, HTR2C, HTR3B, HTR4, HTR5A, HTR7, HTRA1, HTRA2, HTRA4, HTT, HUNK, HUS1,
HUWE1, HVCN1, HYAL1, HYAL4, HYCC2, HYI, HYLS1, HYOU1, HYPK, I3L0A6, I3L0F6, I3L0H9, I3L2F9, IARS1, IARS2, IBA57-DT, IBTK, ICA1L, ICAM5, ICE2, ICMT, ICOS, ICOSLG, ID1, ID2,
ID3, ID4, IDE, IDH1, IDH2, IDH3A, IDH3B, IDH3G, IDI1, IDI2, IDNK, IDO1, IDUA, IER3IP1, IER5, IER5L, IFFO2, IFI16, IFI27, IFI30, IFI44, IFI44L, IFI6, IFIT1, IFIT3,
IFIT5, IFITM1, IFITM2, IFITM3, IFITM5, IFNAR1, IFNB1, IFNGR1, IFNGR2, IFNL2, IFNLR1, IFRD1, IFRD2, IFT122, IFT140, IFT172, IFT20, IFT22, IFT25, IFT27, IFT38, IFT54, IFT56, IFT57, IFT74,
IFT80, IFT81, IFT88, IFTAP, IGBP1, IGDCC4, IGF1R, IGF2, IGF2BP1, IGF2BP2, IGF2BP2-AS1, IGF2BP3, IGFALS, IGFBP3, IGFBP5, IGFBP6, IGFBP7, IGFLR1, IGIP, IGLON5, IGSF1, IGSF10, IGSF21, IGSF3, IGSF6,
IGSF9B, IHH, IK, IKBIP, IKBKB, IKBKE, IKBKE-AS1, IKBKG, IKZF1, IKZF2, IKZF3, IKZF4, IL10, IL11RA, IL12A, IL12B, IL12RB2, IL13, IL13RA1, IL15, IL15RA, IL16, IL17A, IL17RA, IL17RB,
IL17RC, IL17RD, IL18, IL18BP, IL18R1, IL18RAP, IL1A, IL1R1, IL1R2, IL1RAP, IL1RAPL1, IL1RAPL2, IL2, IL20, IL20RA, IL20RB, IL21R, IL22RA1, IL22RA2, IL23A, IL23R, IL24, IL25, IL27, IL2RG,
IL32, IL33, IL33R, IL36A, IL36B, IL36R, IL36RN, IL37, IL3RA, IL40, IL4R, IL5RA, IL6ST, IL9R, ILDR1, ILDR2, ILF2, ILF3, ILKAP, ILRUN, IMMP1L, IMMP2L, IMMT, IMPA1, IMPACT,
IMPDH1, IMPDH2, INA, INAVA, INCENP, INF2, ING1, ING2, ING5, INHA, INHBA, INHBB, INIP, INKA2, INO80C, INO80D, INO80E, INPP4A, INPP4B, INPP5A, INPP5B, INPP5D, INPPL1, INSC, INSIG2,
INSM2, INSR, INSRR, INSYN1, INSYN2B, INTS1, INTS10, INTS11, INTS12, INTS13, INTS14, INTS15, INTS2, INTS4, INTS5, INTS6, INTS6L, INTS8, INTU, IP6K1, IP6K2, IPCEF1, IPO13, IPO4, IPO5,
IPO7, IPO8, IPPK, IQCB1, IQCC, IQCE, IQCF5, IQCH, IQCK, IQCN, IQGAP1, IQGAP2, IQGAP3, IQSEC1, IQSEC2, IQUB, IRAG1, IRAG2, IRAK1, IRAK1BP1, IRAK2, IRAK3, IRAK4, IRF1, IRF2,
IRF2BP1, IRF2BP2, IRF2BPL, IRF3, IRF4, IRF7, IRF8, IRF9, IRGQ, IRS1, IRS2, IRS4, IRX1, IRX2, IRX5, IRX6, ISCA1, ISCA2, ISCU, ISG15, ISG20L2, ISL1, ISM1, ISM2, ISOC2,
IST1, ISY1, ISYNA1, ITCH, ITFG1, ITFG2, ITGA1, ITGA11, ITGA2, ITGA6, ITGA7, ITGAD, ITGAE, ITGAM, ITGAV, ITGAX, ITGB1, ITGB2, ITGB3BP, ITGB4, ITGB5, ITGB7, ITGB8, ITIH1, ITIH3,
ITIH5, ITIH6, ITLN1, ITLN2, ITM2A, ITM2B, ITPA, ITPKA, ITPKB, ITPKC, ITPR1, ITPR2, ITPRID1, ITPRID2, ITPRIP, ITSN1, ITSN2, IVD, IVL, IVNS1ABP, IWS1, IZUMO2, IZUMO3, IZUMO4, JADE1,
JADE3, JAG1, JAG2, JAK1, JAK2, JARID2, JAZF1, JDP2, JHY, JKAMP, JMJD1C, JMJD4, JMJD6, JMY, JPH1, JPH2, JPT1, JPT2, JSRP1, JTB, JUN, JUNB, JUND, KALRN, KANK1,
KANK2, KANK4, KANSL1, KANSL1L, KANSL2, KANSL3, KARS1, KASH5, KAT14, KAT2A, KAT2B, KAT5, KAT6A, KAT6B, KAT7, KATNA1, KATNAL1, KATNAL2, KATNB1, KATNIP, KAZALD1, KAZN, KBTBD11, KBTBD2, KBTBD4,
KBTBD7, KBTBD8, KCMF1, KCNA1, KCNA10, KCNA3, KCNA4, KCNA5, KCNA6, KCNAB2, KCNB1, KCNC1, KCNC2, KCNC3, KCNC4, KCND2, KCND3, KCNE3, KCNE5, KCNF1, KCNG1, KCNG2, KCNH1, KCNH2, KCNH3,
KCNH6, KCNH8, KCNIP1, KCNIP3, KCNIP4, KCNJ10, KCNJ12, KCNJ13, KCNJ15, KCNJ16, KCNJ2, KCNJ4, KCNJ5, KCNJ5-AS1, KCNJ6, KCNJ8, KCNK1, KCNK10, KCNK13, KCNK16, KCNK2, KCNK6, KCNMB1, KCNMB2, KCNMB3,
KCNN2, KCNQ2, KCNQ3, KCNQ4, KCNRG, KCNS2, KCNS3, KCNT2, KCTD10, KCTD11, KCTD13, KCTD16, KCTD17, KCTD18, KCTD19, KCTD20, KCTD3, KCTD4, KCTD6, KCTD8, KDELR1, KDELR2, KDELR3, KDF1, KDM1A,
KDM1B, KDM2A, KDM3B, KDM4A, KDM4E, KDM5A, KDM5B, KDM6A, KDM6B, KDM7A, KDM8, KDSR, KEAP1, KEL, KERA, KGD4, KHDC3L, KHDC4, KHDRBS1, KHDRBS2, KHDRBS3, KHK, KHNYN, KHSRP, KIAA0087,
KIAA0232, KIAA0319, KIAA0513, KIAA0586, KIAA0753, KIAA0825, KIAA0930, KIAA1143, KIAA1191, KIAA1217, KIAA1328, KIAA1549, KIAA1549L, KIAA1614, KIAA1671, KIAA1755, KIAA1958, KIAA2013, KIDINS220, KIF11, KIF12, KIF13A, KIF13B, KIF15, KIF16B,
KIF17, KIF18A, KIF18B, KIF1A, KIF1B, KIF1C, KIF20A, KIF20B, KIF21A, KIF21B, KIF22, KIF23, KIF24, KIF25, KIF26A, KIF26B, KIF2A, KIF2B, KIF2C, KIF3A, KIF3B, KIF4A, KIF4B, KIF5A, KIF5B,
KIF5C, KIF6, KIF7, KIF9, KIFAP3, KIFBP, KIFC2, KIN, KIR3DX1, KIRREL1, KIRREL3, KLB, KLC1, KLC2, KLC3, KLC4, KLF14, KLF15, KLF16, KLF2, KLF3, KLF5, KLF6, KLF7, KLF9,
KLHDC1, KLHDC10, KLHDC2, KLHDC3, KLHDC4, KLHDC8A, KLHDC8B, KLHDC9, KLHL11, KLHL14, KLHL15, KLHL18, KLHL20, KLHL24, KLHL25, KLHL26, KLHL29, KLHL31, KLHL32, KLHL34, KLHL35, KLHL36, KLHL38, KLHL4, KLHL40,
KLHL42, KLHL5, KLHL6, KLHL7, KLHL8, KLK10, KLK13, KLK14, KLK15, KLK5, KLKB1, KLRB1, KM-PA-2, KMO, KMT2A, KMT2D, KMT5B, KMT5C, KNG1, KNOP1, KNSTRN, KPNA2, KPNA3, KPNA4, KPNA5,
KPNA6, KPNA7, KPNB1, KPRP, KPTN, KRABD1, KRABD3, KRABD5, KREMEN1, KRI1, KRR1, KRT10-AS1, KRT15, KRT222, KRT23, KRT32, KRT37, KRT38, KRT40, KRT71, KRT73, KRT74, KRT76, KRT77, KRT80,
KRT82, KRT86, KRT9, KRTAP15-1, KRTAP20-3, KRTAP20-4, KRTAP21-3, KRTAP22-1, KRTAP22-2, KRTAP23-1, KRTAP24-1, KRTAP25-1, KRTAP27-1, KRTAP3-2, KRTAP3-3, KRTAP8-1, KRTAP9-2, KRTAP9-3, KRTAP9-4, KRTAP9-6, KRTAP9-7, KRTAP9-8, KSR1, KSR2, KTI12,
KTN1, KXD1, KY, KYAT1, KYAT3, KYNU, L1CAM, L1TD1, L3HYPDH, L3MBTL2, L3MBTL3, LACC1, LACTB, LACTB2, LAD1, LAGE3, LAIR1, LAMA1, LAMA3, LAMB1, LAMB2, LAMB3, LAMB4, LAMC1, LAMC2,
LAMP1, LAMP2, LAMTOR1, LAMTOR2, LAMTOR3, LAMTOR4, LAMTOR5, LANCL1, LANCL2, LANCL3, LAPTM4A, LAPTM4B, LAPTM5, LARGE1, LARGE2, LARP1, LARP4, LARP4B, LARP6, LARP7, LARS1, LARS2, LAS1L, LASP1, LAT,
LATS1, LATS2, LAX1, LAYN, LBH, LBP, LBR, LBX1, LBX2, LCE6A, LCLAT1, LCMT1, LCMT2, LCN10, LCN12, LCN8, LCNL1, LCOR, LCORL, LCP2, LCT, LDAF1, LDAH, LDB1, LDB2,
LDHA, LDHAL6A, LDHB, LDHD, LDLR, LDLRAD1, LDLRAD2, LDLRAD3, LDLRAD4, LDLRAP1, LEAP2, LECT2, LEFTY2, LELP1, LEMD2, LEMD3, LENEP, LENG8, LEO1, LEP, LEPR, LETM1, LETM2, LEUTX, LGALS1,
LGALS12, LGALS3, LGALS4, LGALS7, LGALS8, LGALSL, LGI1, LGI2, LGI3, LGI4, LGR4, LGSN, LHFPL6, LHPP, LHX1, LHX5, LHX6, LHX9, LIAS, LIAT1, LIF, LIFR, LIG1, LIG3, LIG4,
LILRA4, LILRB5, LIMCH1, LIME1, LIMK1, LIMK2, LIMS1, LIN28A, LIN52, LIN54, LIN7B, LIN7C, LIN9, LINC01545, LINC01546, LINC01548, LINC01549, LINC01555, LINC01556, LINC01561, LINC01565, LINC01588, LINC01599, LINC01600, LINC01620,
LINC02691, LINC02692, LINC02693, LINC02694, LINC02871, LINC02872, LINC02897, LINC02898, LINC02902, LINC02907, LINC02908, LINC02914, LINC02915, LINC03042, LINC03122, LINGO2, LINGO3, LINGO4, LINS1, LIPA, LIPE, LIPG, LIPI, LIPK, LIPN,
LIPT2, LITAF, LIX1, LIX1L, LKAAEAR1, LL0XNC01-19D8, LLGL1, LLGL2, LMAN1, LMAN1L, LMAN2, LMAN2L, LMBR1, LMBRD1, LMBRD2, LMCD1, LMF1, LMF2, LMLN, LMNA, LMNB1, LMNB2, LMNTD1, LMNTD2, LMO2,
LMO4, LMO7, LMOD1, LMOD3, LMTK1, LMTK2, LMX1A, LNPEP, LNPK, LNX1, LOC100128264, LOC100128374, LOC100131514, LOC100132247, LOC100288332, LOC100288336, LOC100288966, LOC100506127, LOC100506302, LOC100652824, LOC100653515, LOC100996378, LOC100996643, LOC101059935, LOC101060360,
LOC101060440, LOC152586, LOC388813, LOC389603, LOC400891, LOC728741, LOC729974, LOC81691, LOH12CR2, LONP1, LONP2, LONRF1, LOXL2, LOXL4, LPAR2, LPAR3, LPAR5, LPCAT1, LPCAT2, LPCAT4, LPGAT1, LPIN1, LPIN2, LPP, LRAT,
LRATD2, LRBA, LRCH2, LRCH3, LRCH4, LRFN2, LRFN3, LRG1, LRGUK, LRIF1, LRIG1, LRIG2, LRIG3, LRIT3, LRMDA, LRP1, LRP12, LRP2, LRP2BP, LRP4, LRP5, LRP5L, LRP6, LRPAP1, LRPPRC,
LRRC1, LRRC10, LRRC14, LRRC14B, LRRC15, LRRC17, LRRC18, LRRC19, LRRC2, LRRC20, LRRC25, LRRC26, LRRC27, LRRC28, LRRC3, LRRC31, LRRC36, LRRC37A, LRRC37A2, LRRC37A3, LRRC39, LRRC3B, LRRC40, LRRC42, LRRC43,
LRRC45, LRRC46, LRRC47, LRRC49, LRRC4C, LRRC52, LRRC53, LRRC57, LRRC58, LRRC59, LRRC61, LRRC63, LRRC66, LRRC69, LRRC7, LRRC70, LRRC71, LRRC72, LRRC73, LRRC74A, LRRC75A, LRRC75B, LRRC8A, LRRC8B, LRRC8C,
LRRC8D, LRRC8E, LRRC9, LRRCC1, LRRD1, LRRFIP1, LRRFIP2, LRRIQ1, LRRIQ3, LRRK1, LRRK2, LRRN1, LRRN2, LRRN3, LRRN4, LRRN4CL, LRRTM1, LRRTM3, LRSAM1, LRTM1, LRTM2, LRTM3, LRWD1, LSG1, LSM11,
LSM12, LSM14B, LSM4, LSM6, LSM7, LSMEM1, LSR, LSS, LST1, LTA4H, LTAP1, LTB4R, LTB4R2, LTBP1, LTBP4, LTBR, LTF, LTK, LTN1, LTV1, LUC7L, LUC7L2, LUC7L3, LURAP1, LUZP1,
LUZP2, LXN, LY6E, LY6K, LY75-CD302, LY86, LYAR, LYG1, LYG2, LYLDT1, LYNX1, LYPD1, LYPD2, LYPD3, LYPD5, LYPD6, LYPLA1, LYPLAL1, LYRM4, LYRM7, LYRM9, LYSMD2, LYSMD3, LYSMD4, LYVE1,
LYZL4, LZTS1, LZTS3, M1AP, M6PR, MAB21L3, MACC1, MACF1, MACO1, MACROD1, MACROD2, MACROH2A1, MACROH2A2, MAD1L1, MAD2L1, MAD2L2, MADD, MAEL, MAF, MAF1, MAFB, MAFF, MAFG, MAG, MAGEA1,
MAGEA10, MAGEA11, MAGEA4, MAGEB1, MAGEB17, MAGEB4, MAGEC1, MAGED2, MAGEE1, MAGEF1, MAGEH1, MAGI2, MAGI3, MAGOH, MAGOHB, MAK, MAK16, MALRD1, MALSU1, MALT1, MAMDC2, MAMDC4, MAML1, MAML2, MAML3,
MAN1A1, MAN1A2, MAN1B1, MAN1C1, MAN2A1, MAN2A2, MAN2B1, MAN2C1, MANBAL, MANEA, MANF, MANSC1, MANSC4, MAOA, MAOB, MAP10, MAP1A, MAP1B, MAP1LC3A, MAP1LC3B, MAP1LC3B2, MAP1S, MAP2, MAP2K1, MAP2K2,
MAP2K3, MAP2K4, MAP2K5, MAP2K6, MAP2K7, MAP3K1, MAP3K10, MAP3K11, MAP3K12, MAP3K13, MAP3K15, MAP3K19, MAP3K2, MAP3K20, MAP3K21, MAP3K3, MAP3K4, MAP3K6, MAP3K7CL, MAP3K8, MAP3K9, MAP4, MAP4K2, MAP4K4, MAP6,
MAP6D1, MAP7, MAP7D1, MAP7D2, MAP9, MAPK1, MAPK10, MAPK11, MAPK12, MAPK13, MAPK14, MAPK15, MAPK1IP1L, MAPK3, MAPK4, MAPK6, MAPK7, MAPK8, MAPK8IP1, MAPK8IP2, MAPK8IP3, MAPK9, MAPKAP1, MAPKAPK2, MAPKAPK5,
MAPKBP1, MAPRE1, MAPRE2, MAPRE3, MAPT, MARCHF1, MARCHF10, MARCHF2, MARCHF4, MARCHF6, MARCHF7, MARCHF8, MARCKS, MARCKSL1, MARCO, MARF1, MARK1, MARK2, MARK3, MARK4, MARS1, MARVELD3, MAS1, MASP1, MASP2,
MAST1, MAST2, MAST3, MASTL, MAT1A, MAT2B, MATCAP1, MATCAP2, MATK, MATN2, MATR3, MAU2, MAVS, MAX, MAZ, MB21D2, MBD1, MBD2, MBD3, MBD4, MBD5, MBD6, MBIP, MBLAC2, MBNL1,
MBOAT2, MBP, MBTD1, MBTPS1, MBTPS2, MC5R, MCAT, MCC, MCCC1, MCCC2, MCF2, MCF2L, MCF2L2, MCFD2, MCHR1, MCIDAS, MCL1, MCM10, MCM3, MCM3AP, MCM4, MCM6, MCM9, MCMBP, MCMDC2,
MCOLN1, MCOLN2, MCOLN3, MCPH1, MCRIP1, MCRS1, MCTP2, MCTS1, MCU, MDFIC, MDGA1, MDH1, MDH2, MDM2, MDM4, MDN1, MDP1, MDS2, ME1, ME2, ME3, MEAK7, MECP2, MECR, MED1,
MED10, MED12, MED12L, MED15, MED16, MED18, MED19, MED21, MED22, MED24, MED26, MED27, MED28, MED31, MED4, MED6, MED8, MED9, MEF2A, MEF2C, MEF2D, MEGF10, MEGF11, MEGF8, MEGF9,
MEIG1, MEIOB, MEIOC, MEIS1, MEIS2, MELK, MELTF, MEN1, MEOX1, MEP1A, MEPCE, MEPE, MESD, MEST, MET, METAP1, METAP1D, METAP2, METRN, METRNL, METTL13, METTL14, METTL15, METTL16, METTL17,
METTL21A, METTL21C, METTL22, METTL24, METTL25, METTL25B, METTL26, METTL27, METTL4, METTL5, METTL6, METTL8, METTL9, MEX3B, MEX3C, MFAP1, MFAP2, MFAP3, MFHAS1, MFN1, MFN2, MFNG, MFRP, MFSD11, MFSD12,
MFSD2A, MFSD2B, MFSD6, MFSD6L, MFSD8, MGA, MGAT1, MGAT2, MGAT3, MGAT4A, MGAT4B, MGAT4C, MGAT5, MGLL, MGME1, MGP, MGRN1, MGST1, MIA2, MIA3, MIB1, MIB2, MICAL1, MICAL2, MICALL1

Gene list: Lateral_ventricle
